Gene set: npbaf complex
Species: Homo sapiens
Database: Harmonizome dataset COMPARTMENTS Curated Protein Localization Evidence Scores
Description: A SWI/SNF-type complex that is found in neural stem or progenitor cells, and in human contains actin and proteins encoded by the ARID1A/BAF250A or ARID1B/BAF250B, SMARCD1/BAF60A, SMARCD3/BAF60C, SMARCA2/BRM/BAF190B, SMARCA4/BRG1/BAF190A, SMARCB1/BAF47, SMARCC1/BAF155, SMARCE1/BAF57, SMARCC2/BAF170, PHF10/BAF45A, ACTL6A/BAF53A genes. The npBAF complex is essential for the self-renewal/proliferative capacity of the multipotent neural stem cells. (Gene Ontology, GO_0071564)
Set type: cellular component
Association: protein-cellular component associations by integrating evidence from manual literature curation
Measurement: association by literature curation

Genes (11):
- SMARCC2 (SWI/SNF related BAF chromatin remodeling complex subunit C2)
- PHF10 (PHD finger protein 10)
- ACTL6A (actin like 6A)
- SMARCA4 (SWI/SNF related BAF chromatin remodeling complex subunit ATPase 4)
- SMARCA2 (SWI/SNF related BAF chromatin remodeling complex subunit ATPase 2)
- SMARCD1 (SWI/SNF related BAF chromatin remodeling complex subunit D1)
- SMARCD3 (SWI/SNF related BAF chromatin remodeling complex subunit D3)
- SMARCB1 (SWI/SNF related BAF chromatin remodeling complex subunit B1)
- SMARCE1 (SWI/SNF related BAF chromatin remodeling complex subunit E1)
- SMARCC1 (SWI/SNF related BAF chromatin remodeling complex subunit C1)
- ARID1A (AT-rich interaction domain 1A)
